Organism: Homo sapiens
Source: Harmonizome dataset Pathway Commons Protein-Protein Interactions
Set type: interacting protein
Association: protein-protein associations from low-throughput or high-throughput protein-protein interaction data
Measurement: association by data aggregation

Genes (9):
- ABL1 (ABL proto-oncogene 1, non-receptor tyrosine kinase)
- CDK6 (cyclin dependent kinase 6)
- CRK (CRK proto-oncogene, adaptor protein)
- DAG1 (dystroglycan 1)
- DRP2 (dystrophin related protein 2)
- EZR (ezrin)
- FYN (FYN proto-oncogene, Src family tyrosine kinase)
- NCK1 (NCK adaptor protein 1)
- TERF2IP (TERF2 interacting protein)

Gene list: PRX
periaxin. This gene encodes a protein involved in peripheral nerve myelin upkeep. The encoded protein contains 2 PDZ domains which were named after PSD95 (post synaptic density protein), DlgA (Drosophila disc large tumor suppressor), and ZO1 (a mammalian tight junction protein). Two alternatively spliced transcript variants have been described for this gene which encode different protein isoforms and which are targeted differently in the Schwann cell. Mutations in this gene cause Charcot-Marie-Tooth neuoropathy, type 4F and Dejerine-Sottas neuropathy. [provided by RefSeq, Jul 2008] (NCBI Entrez Gene Database, 57716)
Link: http://www.ncbi.nlm.nih.gov/gene/57716
